# brain (part 6 of 9)

Organism: Danio rerio
Source: Alliance of Genome Resources curated wild-type expression
Aspect: zebrafish anatomy
Further genes annotated only to more specific terms: 2535

Cavitated compound organ which is comprised of gray and white matter and surrounds the cerebral ventricular system.

Genes expressed here, continued:
- mir145: (Adult, RNA-seq) PMID:35020925
- mir146a: (Adult, RNA-seq) PMID:35020925
- mir150: (Adult, RNA-seq) PMID:35020925
- mir153b: (Adult, RNA-seq) PMID:35020925
- mir153c: (Adult, RNA-seq) PMID:35020925
- mir155 (microRNA 155): (Adult, RNA-seq) PMID:35020925; (Juvenile:Days 45-89, RT-PCR) PMID:26376862; 1 more
- mir15c (microRNA 15c): (Adult, RNA-seq) PMID:35020925
- mir16a: (Adult, RNA-seq) PMID:35020925
- mir16b: (Adult, RNA-seq) PMID:35020925
- mir16c: (Adult, RNA-seq) PMID:35020925
- mir181c: (Adult, RNA-seq) PMID:35020925
- mir181d: (Adult, RNA-seq) PMID:35020925
- mir187: (Adult, RNA-seq) PMID:35020925; (Adult, RNA in situ) PMID:17711588
- mir18a: (Hatching:Long-pec, RT-PCR) PMID:30615274; (Pharyngula:Prim-25, RT-PCR) PMID:30615274; 4 more
- mir18b: (Pharyngula:Prim-15, RT-PCR) PMID:30615274; (Adult, RNA-seq) PMID:35020925; 4 more
- mir18c: (Pharyngula:High-pec, RT-PCR) PMID:30615274; (Pharyngula:Prim-15, RT-PCR) PMID:30615274; 4 more
- mir192: (Adult, RNA-seq) PMID:35020925
- mir193b: (Adult, RNA-seq) PMID:35020925
- mir194a: (Pharyngula:Prim-5, RNA in situ) PMID:29570699; (Larval:Protruding-mouth, RNA in situ) PMID:29570699; 2 more
- mir194b (microRNA 194b): (Adult, RNA-seq) PMID:35020925
- mir196b (microRNA 196b): (Adult, RNA-seq) PMID:35020925
- mir196d (microRNA 196d): (Adult, RNA-seq) PMID:35020925
- mir199-3a (microRNA 199-3a): (Pharyngula:Prim-5, RNA in situ) PMID:24643020; (Larval:Protruding-mouth, RNA in situ) PMID:24643020; 1 more
- mir19c: (Adult, RNA-seq) PMID:35020925
- mir19d: (Adult, RNA-seq) PMID:35020925
- mir200a: (Adult, RNA-seq) PMID:35020925
- mir200b: (Adult, RNA-seq) PMID:35020925
- mir200c: (Adult, RNA-seq) PMID:35020925
- mir202: (Adult, RNA-seq) PMID:35020925
- mir203a: (Adult, RNA-seq) PMID:35020925
- mir203b: (Adult, RNA-seq) PMID:35020925
- mir20b (microRNA 20b): (Adult, RNA-seq) PMID:35020925
- mir210: (Adult, RNA-seq) PMID:35020925
- mir214a: (Adult, RNA-seq) PMID:35020925; (Pharyngula:Prim-5, RNA in situ) PMID:24643020; 3 more
- mir217-1: (Adult, RNA-seq) PMID:35020925
- mir2184: (Adult, RNA-seq) PMID:35020925
- mir2187: (Adult, RNA-seq) PMID:35020925
- mir2187b: (Adult, RNA-seq) PMID:35020925
- mir2188: (Adult, RT-PCR) PMID:19397817; (Adult, RNA-seq) PMID:35020925
- mir2189: (Adult, RT-PCR) PMID:19397817; (Adult, RNA-seq) PMID:35020925
- mir218b (microRNA 218b): (Adult, RNA-seq) PMID:35020925
- mir2191: (Adult, RNA-seq) PMID:35020925
- mir222b (microRNA 222b): (Adult, RNA-seq) PMID:35020925
- mir222c: (Adult, RNA-seq) PMID:35020925
- mir223: (Adult, RNA-seq) PMID:35020925; (Adult, RT-PCR) PMID:25869932
- mir22b: (Adult, RNA-seq) PMID:35020925
- mir25: (Adult, RNA-seq) PMID:35020925
- mir27a: (Adult, RNA-seq) PMID:35020925; (Hatching:Long-pec, RNA in situ) PMID:28625871; 1 more
- mir27b: (Adult, RNA-seq) PMID:35020925; (Larval:Protruding-mouth, RNA in situ) PMID:27471470; 1 more
- mir27c: (Adult, RNA-seq) PMID:35020925
- mir27d (microRNA 27d): (Adult, RNA-seq) PMID:35020925
- mir301b: (Adult, RNA-seq) PMID:35020925
- mir301c: (Adult, RNA-seq) PMID:35020925
- mir30a: (Adult, RNA-seq) PMID:35020925
- mir30d: (Adult, RNA-seq) PMID:35020925
- mir34a (microRNA 34a): (Adult, RNA-seq) PMID:35020925
- mir34b: (Adult, RNA-seq) PMID:35020925
- mir34c (microRNA 34c): (Adult, RNA-seq) PMID:35020925
- mir3618: (Adult, RNA-seq) PMID:35020925
- mir363: (Adult, RNA-seq) PMID:35020925
- mir429b (microRNA 429b): (Adult, RNA-seq) PMID:35020925; (Adult, RT-PCR) PMID:19397817
- mir454a: (Adult, RNA-seq) PMID:35020925; (Larval:Day 5, RNA in situ) PMID:17711588
- mir454b: (Adult, RNA-seq) PMID:35020925
- mir456: (Adult, RNA-seq) PMID:35020925
- mir457a (microRNA 457a): (Adult, RNA-seq) PMID:35020925
- mir457b: (Adult, RNA-seq) PMID:35020925
- mir458: (Adult, RNA-seq) PMID:35020925
- mir459: (Adult, RNA-seq) PMID:35020925
- mir460: (Adult, RNA-seq) PMID:35020925
- mir489 (microRNA 489): (Adult, RNA-seq) PMID:35020925
- mir7132 (microRNA mir-7132): (Adult, RNA-seq) PMID:35020925
- mir7133: (Adult, RNA-seq) PMID:35020925
- mir7145: (Adult, RNA-seq) PMID:35020925
- mir7146: (Adult, RNA-seq) PMID:35020925
- mir7147: (Adult, RNA-seq) PMID:35020925
- mir7148: (Adult, RNA-seq) PMID:35020925
- mir725: (Adult, RNA-seq) PMID:35020925
- mir726: (Adult, RNA-seq) PMID:35020925
- mir729 (microRNA 729): (Adult, RNA-seq) PMID:35020925
- mir730: (Adult, RNA-seq) PMID:35020925
- mir732: (Adult, RNA-seq) PMID:35020925
- mir734: (Adult, RNA-seq) PMID:35020925
- mir737: (Adult, RNA-seq) PMID:35020925
- mir7547: (Adult, RNA-seq) PMID:35020925
- mir9-2: (Hatching:Long-pec, RNA in situ) PMID:26673698; (Adult, RT-PCR) PMID:27783951; 1 more
- mir9-3: (Hatching:Long-pec, RNA in situ) PMID:26673698
- mir9-4: (Hatching:Long-pec, RNA in situ) PMID:26673698; (Pharyngula:Prim-5, RNA in situ) PMID:26673698
- mir9-5: (Hatching:Long-pec, RNA in situ) PMID:26673698
- mir9-6: (Hatching:Long-pec, RNA in situ) PMID:26673698; (Juvenile:Days 30-44, RT-PCR) PMID:27783951; 1 more
- mir9-7 (microRNA 9-7): (Hatching:Long-pec, RNA in situ) PMID:26673698
- mir92b: (Adult, RNA-seq) PMID:35020925
- mir93: (Adult, RNA-seq) PMID:35020925
- mirlet7f: (Adult, RNA-seq) PMID:35020925
- mirlet7j (microRNA let7j): (Adult, RNA-seq) PMID:35020925
- mkrn1: (Pharyngula:High-pec, RNA in situ); (Hatching:Long-pec, RNA in situ); 2 more
- mkrn2: (Adult, RT-PCR) PMID:21172006
- mkrn4: (Adult, RT-PCR) PMID:21172006
- mkxa: (Adult, RT-PCR) PMID:20014404
- mlc1: (Adult, western) PMID:24824219; (Adult, western) PMID:31752924; 2 more
- mllt10: (Segmentation:14-19 somites, RNA in situ); (Pharyngula:Prim-5, RNA in situ)
- mlnl: (Adult, RT-PCR) PMID:23500008
- mlnr: (Adult, RT-PCR) PMID:23500008; (Adult, RT-PCR) PMID:28242309
- mmd2a: (Hatching:Long-pec, RNA in situ) PMID:22814753; (Larval:Protruding-mouth, RNA in situ) PMID:22814753
- mmp2: (Pharyngula:Prim-15, RNA in situ) PMID:23326364; (Adult, RT-PCR) PMID:32588886; 6 more
- mmp23bb: (Larval:Day 4, RNA in situ) PMID:21064033; (Larval:Protruding-mouth, RNA in situ) PMID:21064033
- mnx1: (Hatching:Long-pec, RNA in situ) PMID:21360790
- mob4: (Segmentation:26+ somites, RNA in situ) PMID:36915897; (Pharyngula:Prim-25, RNA in situ) PMID:36915897; 3 more
- morn3: (Hatching:Long-pec, RNA in situ) PMID:27106595
- mov10a: (Adult, RT-PCR) PMID:35886872
- mov10b.1 (Mov10 RNA helicase b, tandem duplicate 1): (Adult, RT-PCR) PMID:35886872
- mpc2a (mitochondrial pyruvate carrier 2a): (Pharyngula:High-pec, RNA in situ); (Hatching:Long-pec, RNA in situ)
- mpdu1a: (Pharyngula:High-pec, RNA in situ); (Hatching:Long-pec, RNA in situ)
- mpeg1.1: (Adult, RT-PCR) PMID:40305757; (Adult, RT-PCR) PMID:33986646
- mphosph10: (Pharyngula:Prim-5, RNA in situ) PMID:30773582
- mpp2b: (Pharyngula:High-pec, RNA in situ); (Hatching:Long-pec, RNA in situ)
- mpped2: (Segmentation:10-13 somites, RNA in situ) PMID:15820136; (Segmentation:20-25 somites, RNA in situ) PMID:15820136
- mpx: (Adult, RT-PCR) PMID:33986646
- mpz: (Adult, RT-PCR) PMID:40305757; (Adult, RT-PCR) PMID:21452240; 2 more
- mrap2a: (Adult, RNA in situ) PMID:23869017; (Adult, RT-PCR) PMID:29071448; 2 more
- mrap2b: (Adult, RT-PCR) PMID:20138960; (Adult, RT-PCR) PMID:23869017; 2 more
- mrc1b: (Adult, RT-PCR) PMID:25988382
- mrpl24: (Larval:Day 6, RNA in situ) PMID:32344152
- msh2: (Pharyngula:Prim-5, RNA in situ) PMID:15488992; (Larval:Protruding-mouth, RNA in situ) PMID:15488992; 1 more
- msi1b: (Adult, RNA in situ) PMID:23723983; (Pharyngula:Prim-5, RNA in situ) PMID:22429745
- msi2b: (Pharyngula:Prim-5, RNA in situ) PMID:24420905; (Pharyngula:Prim-15, RNA in situ) PMID:24420905
- msmo1: (Juvenile:Days 45-89, RNA in situ) PMID:32430393
- msna: (Hatching:Long-pec, RNA in situ); (Pharyngula:High-pec, RNA in situ)
- mstna: (Adult, RT-PCR) PMID:17289047
- mstnb: (Adult, RT-PCR) PMID:15886039; (Adult, RT-PCR) PMID:17289047
- msx1a: (Segmentation:10-13 somites, RNA in situ)
- msx3: (Hatching:Long-pec, RNA in situ) PMID:10415343
- mt-co1: (Adult, RT-PCR) PMID:15984772; (Adult, RT-PCR) PMID:16799861
- mt-co2: (Larval:Days 7-13, RT-PCR) PMID:29861134
- mt-cyb (cytochrome b, mitochondrial): (Larval:Days 7-13, RT-PCR) PMID:29861134
- mt2: (Adult, RT-PCR) PMID:15984772; (Adult, RT-PCR) PMID:16799861; 1 more
- mtbl: (Adult, RT-PCR) PMID:26571427
- mtch2: (Adult, RT-PCR) PMID:27468124; (Hatching:Long-pec, RNA in situ) PMID:27468124
- mtf1: (Adult, RT-PCR) PMID:24751692
- mthfr: (Juvenile:Days 30-44, RT-PCR) PMID:38324257
- mtm1: (Pharyngula:Prim-5, RNA in situ) PMID:23818870; (Pharyngula:Prim-5, RT-PCR) PMID:23818870
- mtmr2: (Larval:Days 7-13, RNA-seq) PMID:40066109
- mtmr9: (Larval:Days 7-13, RNA-seq) PMID:40066109
- mto1: (Larval:Protruding-mouth, RNA in situ) PMID:33836087; (Hatching:Long-pec, RNA in situ) PMID:33836087
- mtor: (Adult, RT-PCR) PMID:33279959; (Pharyngula:Prim-15, RNA in situ) PMID:17222402; 1 more
- mtss1la: (Segmentation:10-13 somites, RNA in situ); (Segmentation:14-19 somites, RNA in situ)
- mvp: (Pharyngula:Prim-5, RNA in situ) PMID:22566537
- mxa: (Adult, RT-PCR) PMID:32212285; (Adult, RT-PCR) PMID:27856326; 1 more
- mxd3: (Adult, RT-PCR) PMID:34943942
- mxi1: (Segmentation:14-19 somites, RNA in situ)
- myca: (Pharyngula:Prim-5, RNA in situ) PMID:17471504; (Pharyngula:Prim-5, RNA in situ) PMID:21637801; 9 more
- mycbp2: (Adult, RT-PCR) PMID:20143133; (Larval:Protruding-mouth, immunohistochemistry) PMID:18060805; 1 more
- mych (myelocytomatosis oncogene homolog): (Hatching:Long-pec, RNA in situ) PMID:23737474; (Pharyngula:Prim-5, RNA in situ) PMID:23684812
- mycn: (Hatching:Long-pec, RNA in situ) PMID:23737474; (Pharyngula:Prim-5, RNA in situ) PMID:25058015; 1 more
- myd88: (Adult, RT-PCR) PMID:27856326
- myh10: (Segmentation:20-25 somites, RNA in situ) PMID:25446029; (Hatching:Long-pec, immunohistochemistry) PMID:23665442; 2 more
- myh14: (Pharyngula:Prim-25, RNA in situ) PMID:23665442; (Hatching:Long-pec, RNA in situ) PMID:23665442
- myh9b: (Pharyngula:Prim-5, RNA in situ) PMID:25446029; (Segmentation:14-19 somites, RNA in situ) PMID:25446029; 1 more
- myl2a: (Hatching:Long-pec, RNA in situ) PMID:29738878; (Larval:Protruding-mouth, RNA in situ) PMID:29738878
- myl2b: (Hatching:Long-pec, RNA in situ) PMID:29738878; (Larval:Protruding-mouth, RNA in situ) PMID:29738878
- mylkb (myosin light chain kinase b): (Larval:Protruding-mouth, RNA in situ) PMID:20002541; (Larval:Day 5, RNA in situ) PMID:20002541; 1 more
- myo16: (Hatching:Long-pec, RNA in situ); (Pharyngula:High-pec, RNA in situ)
- myo1ca: (Larval:Protruding-mouth, RNA in situ) PMID:23715127
- myo1cb: (Larval:Protruding-mouth, immunohistochemistry) PMID:23715127
- myo1ha: (Larval:Protruding-mouth, RNA in situ) PMID:29986156
- myo1hb: (Larval:Protruding-mouth, RNA in situ) PMID:29986156
- myo7aa: (Larval:Day 5, RNA in situ) PMID:24698764
- myrf: (Adult, RT-PCR) PMID:37183607
- myt1a: (Adult, RT-PCR) PMID:27358179
- myt1b: (Adult, RT-PCR) PMID:27358179
- myt1la: (Adult, RT-PCR) PMID:25232846
- myt1lb: (Adult, RT-PCR) PMID:25232846
- naa80: (Larval:Protruding-mouth, RNA in situ) PMID:39384430; (Adult, RT-PCR) PMID:39384430; 1 more
- nanog: (Pharyngula:Prim-5, RNA in situ) PMID:27050765
- napba: (Pharyngula:Prim-25, RNA in situ)
- napepld: (Juvenile:Days 45-89, RT-PCR) PMID:38977258
- nasp: (Pharyngula:High-pec, RNA in situ); (Hatching:Long-pec, RNA in situ)
- nav3: (Larval:Day 4, RNA in situ) PMID:35039994; (Segmentation:14-19 somites, RNA in situ) PMID:35039994; 2 more
- naxd: (Adult, RT-PCR) PMID:41621837
- naxe (NAD(P)HX epimerase): (Adult, RT-PCR) PMID:41621837
- nbl1 (NBL1, DAN family BMP antagonist): (Pharyngula:Prim-5, RNA in situ) PMID:19320994; (Pharyngula:High-pec, RNA in situ) PMID:19320994; 5 more
- ncam1a: (Adult, RNA in situ) PMID:11461158; (Adult, RT-PCR) PMID:42418038; 2 more
- ncam1b: (Adult, RNA in situ) PMID:11461158; (Adult, RT-PCR) PMID:42418038
- ncam2b: (Hatching:Long-pec, RNA in situ); (Larval:Day 5, RNA in situ); 2 more
- ncapd2: (Pharyngula:Prim-5, RNA in situ) PMID:19586528
- ncapg: (Pharyngula:Prim-5, RNA in situ) PMID:19586528
- ncapg2: (Pharyngula:Prim-5, RNA in situ)
- ncaph: (Pharyngula:Prim-5, RNA in situ) PMID:19586528
- ncoa2: (Adult, RT-PCR) PMID:18248177
- ncor2: (Larval:Day 5, RNA in situ); (Adult, RT-PCR) PMID:26289800
- ncs1a: (Pharyngula:Prim-15, RNA in situ) PMID:19320994; (Hatching:Pec-fin, RNA in situ) PMID:19320994; 5 more
- ncstn: (Adult, RT-PCR) PMID:25940938
- ndel1a: (Larval:Day 4, RNA in situ) PMID:17482883; (Larval:Protruding-mouth, RNA in situ) PMID:17482883; 2 more
- ndel1b: (Larval:Protruding-mouth, RNA in situ) PMID:17482883; (Larval:Day 4, RNA in situ) PMID:17482883; 1 more
- ndrg1a: (Hatching:Long-pec, RNA in situ) PMID:34665878
- ndrg2: (Hatching:Long-pec, RNA in situ) PMID:34665878; (Pharyngula:Prim-5, RNA in situ) PMID:34665878
- ndrg3a: (Hatching:Long-pec, RNA in situ) PMID:34665878
- ndrg3b: (Hatching:Long-pec, RNA in situ) PMID:34665878
- ndrg4: (Pharyngula:Prim-5, RNA in situ) PMID:34665878; (Pharyngula:Prim-25, RNA in situ); 8 more
- ndst2b: (Pharyngula:Prim-25, RNA in situ) PMID:25767878; (Hatching:Long-pec, RNA in situ) PMID:25767878; 1 more
- ndst3: (Pharyngula:Prim-5, RNA in situ) PMID:25767878; (Larval:Protruding-mouth, RNA in situ) PMID:25767878; 2 more
- ndufs4: (Larval:Day 4, RNA in situ) PMID:22465854; (Larval:Day 5, RNA in situ) PMID:22465854; 2 more
- necab1: (Pharyngula:High-pec, RNA in situ); (Hatching:Long-pec, RNA in situ)
- necab2: (Adult, RT-PCR) PMID:22507199
- nedd8: (Hatching:Long-pec, RNA in situ) PMID:19221799
- nefla: (Adult, RT-PCR) PMID:30569449
- neflb: (Adult, RT-PCR) PMID:30569449
- nell2a: (Adult, RT-PCR) PMID:35691514; (Larval:Protruding-mouth, RNA in situ) PMID:35691514; 3 more
- nell2b: (Larval:Day 4, RNA in situ) PMID:35691514; (Adult, RT-PCR) PMID:35691514; 2 more
- nell3: (Adult, RT-PCR) PMID:35691514; (Larval:Day 4, RNA in situ) PMID:35691514
- neo1a: (Adult, northern) PMID:12351191; (Larval:Protruding-mouth, RNA in situ); 2 more
- nes: (Hatching:Long-pec, RNA in situ) PMID:25948585; (Adult, RT-PCR) PMID:40305757; 7 more
- neu1 (neuraminidase 1): (Adult, RT-PCR) PMID:42418038; (Adult, RT-PCR) PMID:40305757; 3 more
- neu3.1: (Adult, RT-PCR) PMID:32686823; (Adult, RT-PCR) PMID:30405127
- neu3.2: (Adult, RT-PCR) PMID:32686823; (Adult, RT-PCR) PMID:30405127
- neu3.3: (Adult, RT-PCR) PMID:30405127
- neu3.4: (Adult, RT-PCR) PMID:30405127; (Adult, RT-PCR) PMID:32686823
- neu3.5: (Adult, RT-PCR) PMID:32686823; (Adult, RT-PCR) PMID:30405127
- neu4: (Adult, RT-PCR) PMID:30405127; (Adult, RT-PCR) PMID:32686823
- neurod1: (Hatching:Pec-fin, RT-PCR) PMID:30615274; (Larval:Day 5, RNA in situ); 21 more
- neurod4: (Pharyngula:Prim-25, RNA in situ); (Segmentation:20-25 somites, RNA in situ); 4 more
- neurod6b (neuronal differentiation 6b): (Pharyngula:Prim-5, RNA in situ) PMID:29945667
- neurog1: (Larval:Protruding-mouth, RNA in situ) PMID:22442707; (Pharyngula:Prim-25, RNA in situ) PMID:26001123; 7 more
- nf1a: (Adult, western) PMID:33279959
- nf1b (neurofibromin 1b): (Adult, western) PMID:33279959
- nfe2l2a: (Adult, western) PMID:27328419; (Adult, RT-PCR) PMID:27328419; 1 more
- nfe2l2b: (Adult, RT-PCR) PMID:22174413
- nfia: (Pharyngula:Prim-25, RNA in situ); (Pharyngula:Prim-5, RNA in situ); 1 more
- nfkb1: (Adult, RT-PCR) PMID:37509008
- nfkb2: (Adult, RT-PCR) PMID:36334699; (Adult, RT-PCR) PMID:33986646
- nfkbiaa: (Juvenile:Days 30-44, RT-PCR) PMID:37183607; (Adult, RT-PCR) PMID:37183607; 2 more
- nfkbiab: (Juvenile:Days 45-89, RT-PCR) PMID:37183607; (Juvenile:Days 30-44, RT-PCR) PMID:37183607; 2 more
- nfr: (Segmentation:26+ somites, RNA in situ) PMID:19688271; (Segmentation:10-13 somites, RNA in situ) PMID:19688271; 2 more
- ngb: (Adult, RT-PCR) PMID:16709914; (Adult, RT-PCR) PMID:26721561; 2 more
- ngfrb (nerve growth factor receptor b): (Adult, RT-PCR) PMID:31446160; (Adult, RT-PCR) PMID:32344037
- ngly1: (Larval:Day 6, RNA in situ) PMID:35769264
- nipsnap1: (Adult, western) PMID:30982665
- nipsnap2 (nipsnap homolog 2): (Hatching:Long-pec, RNA in situ) PMID:30982665; (Larval:Day 4, RNA in situ) PMID:30982665; 3 more
- nkd2a: (Pharyngula:Prim-5, RNA in situ) PMID:17689523
- nkx1-2a: (Adult, RT-PCR) PMID:38798028
- nkx2-1: (Larval:Day 4, RNA in situ) PMID:25098637; (Larval:Protruding-mouth, RNA in situ) PMID:25098637
- nkx2-9: (Pharyngula:Prim-5, RNA in situ) PMID:16888327; (Pharyngula:Prim-15, RNA in situ) PMID:25476803
- nkx2.2a: (Larval:Protruding-mouth, RNA in situ) PMID:18804112; (Segmentation:20-25 somites, RNA in situ) PMID:12620981; 14 more
- nkx2.2b: (Pharyngula:Prim-15, RNA in situ) PMID:25476803
- nkx2.4b: (Larval:Protruding-mouth, RNA in situ) PMID:25098637; (Larval:Day 4, RNA in situ) PMID:25098637
- nkx6-1: (Segmentation:26+ somites, RNA in situ) PMID:26821229; (Pharyngula:Prim-15, RNA in situ) PMID:26821229; 5 more
- nlgn1: (Larval:Protruding-mouth, RNA in situ) PMID:20034102; (Adult, RT-PCR) PMID:20034102; 3 more
- nlgn2a: (Larval:Protruding-mouth, RNA in situ) PMID:20034102; (Adult, RT-PCR) PMID:20034102; 3 more
- nlgn2b: (Adult, RT-PCR) PMID:20034102; (Adult, RT-PCR) PMID:20063411; 1 more
- nlgn3a (neuroligin 3a): (Larval:Protruding-mouth, RNA in situ) PMID:20034102; (Adult, RT-PCR) PMID:20034102; 1 more
- nlgn3b: (Adult, RT-PCR) PMID:20063411; (Adult, RT-PCR) PMID:20034102; 2 more
- nlgn4xa: (Adult, RT-PCR) PMID:20063411; (Adult, RT-PCR) PMID:20034102
- nlgn4xb: (Adult, RT-PCR) PMID:20063411; (Adult, RT-PCR) PMID:20034102
- nlrb5: (Adult, RT-PCR) PMID:24858030
- nlrp1 (NLR family pyrin domain containing 1): (Adult, RT-PCR) PMID:30150286
- nme2a: (Adult, RT-PCR) PMID:19852809
- nme2b.1: (Adult, RT-PCR) PMID:19852809
- nme2b.2: (Adult, RT-PCR) PMID:19852809
- nme3: (Adult, RT-PCR) PMID:19852809
- nme5: (Pharyngula:High-pec, RNA in situ); (Pharyngula:Prim-25, RNA in situ); 3 more
- nme6: (Pharyngula:Prim-5, RNA in situ) PMID:21394481; (Adult, RT-PCR) PMID:19852809
- nme7: (Adult, RT-PCR) PMID:19852809
- nmnat1: (Adult, RT-PCR) PMID:26618989
- nmnat2: (Adult, RT-PCR) PMID:34236575
- nms: (Adult, RT-PCR) PMID:26415865
- noc3l: (Pharyngula:Prim-5, RNA in situ) PMID:19097072
- nod1: (Adult, RT-PCR) PMID:19699229
- nod2 (nucleotide-binding oligomerization domain containing 2): (Adult, RT-PCR) PMID:19699229; (Adult, RT-PCR) PMID:27856326
- nom1: (Larval:Protruding-mouth, RNA in situ) PMID:24967912; (Hatching:Long-pec, RNA in situ) PMID:24967912
- nomo: (Adult, RT-PCR) PMID:30539698
- nort (notch-regulated transcript): (Segmentation:14-19 somites, RNA in situ) PMID:17085079; (Pharyngula:Prim-5, RNA in situ) PMID:17085079
- nos1: (Hatching:Long-pec, RNA in situ) PMID:21159953; (Adult, RNA in situ) PMID:28951000; 1 more
- nos2a: (Adult, RT-PCR) PMID:36334699; (Adult, RT-PCR) PMID:19501636; 1 more
- nos2b: (Adult, RT-PCR) PMID:28951000; (Adult, RT-PCR) PMID:19501636
- notch1a: (Hatching:Long-pec, RNA in situ) PMID:38235293; (Hatching:Long-pec, RNA in situ) PMID:23454196; 12 more
- notch1b: (Hatching:Long-pec, RNA in situ) PMID:30919514; (Hatching:Long-pec, RNA in situ) PMID:23723158; 3 more
- notch2: (Segmentation:10-13 somites, RNA in situ) PMID:25179866
- notch3: (Segmentation:10-13 somites, RNA in situ) PMID:25179866; (Hatching:Long-pec, RNA in situ) PMID:28385905
- nova2: (Pharyngula:Prim-5, RNA in situ)
- npas3: (Adult, RT-PCR) PMID:23408798
- npas4a (neuronal PAS domain protein 4a): (Adult, RT-PCR) PMID:37391856
- npas4b: (Larval:Day 5, RT-PCR) PMID:40597089
- npc1: (Adult, RT-PCR) PMID:29897878; (Pharyngula:Prim-5, RNA in situ) PMID:23010472
- npc2.1: (Larval:Day 5, RT-PCR) PMID:40767573; (Adult, RT-PCR) PMID:33986646
- npm1a: (Hatching:Long-pec, RNA in situ) PMID:20197555; (Pharyngula:Prim-5, RNA in situ) PMID:20197555
- npm1b: (Hatching:Long-pec, RNA in situ) PMID:20197555; (Pharyngula:Prim-5, RNA in situ) PMID:20197555
- nppcl: (Adult, RT-PCR) PMID:34236575
- npr1a: (Larval:Protruding-mouth, RNA in situ) PMID:30018004; (Adult, RT-PCR) PMID:30018004
- npr1b: (Adult, RT-PCR) PMID:30018004
- npr2: (Adult, RT-PCR) PMID:30018004
- npr3: (Adult, RT-PCR) PMID:30018004
- nptnb: (Larval:Day 5, RNA in situ)
- nptx1l: (Pharyngula:High-pec, RNA in situ); (Hatching:Long-pec, RNA in situ)
- npvf: (Pharyngula:Prim-5, RNA in situ) PMID:33485851
- npy: (Larval:Day 5, RNA in situ) PMID:29225025; (Adult, RT-PCR) PMID:34188220; 7 more
- npy2r: (Adult, RT-PCR) PMID:23508731
- npy4r: (Adult, RT-PCR) PMID:23508731
- npy7r: (Adult, RT-PCR) PMID:23508731
- npy8ar: (Adult, RT-PCR) PMID:23508731
- npy8br: (Adult, RT-PCR) PMID:23508731
- nqo1: (Adult, RT-PCR) PMID:32889095
- nr1d1: (Larval:Day 5, RNA in situ); (Larval:Protruding-mouth, RNA in situ)
- nr1d2a: (Larval:Protruding-mouth, RNA in situ); (Hatching:Long-pec, RNA in situ); 1 more
- nr1d2b: (Larval:Day 5, RNA in situ); (Pharyngula:High-pec, RNA in situ); 2 more
- nr1d4b: (Larval:Protruding-mouth, RNA in situ)
- nr1h3: (Adult, RT-PCR) PMID:18297735; (Adult, RT-PCR) PMID:34236575
- nr1i2: (Hatching:Long-pec, RNA in situ) PMID:17997606; (Adult, RT-PCR) PMID:24121122
- nr2c2: (Hatching:Long-pec, RNA in situ); (Larval:Day 5, RNA in situ); 1 more
- nr2e1: (Larval:Protruding-mouth, RNA in situ) PMID:28813666
- nr2f2: (Hatching:Long-pec, RNA in situ) PMID:21641336; (Larval:Day 6, RNA in situ) PMID:21641336
- nr2f6a: (Hatching:Long-pec, RNA in situ); (Pharyngula:High-pec, RNA in situ)
- nr3c1: (Adult, RT-PCR) PMID:31446160; (Adult, RT-PCR) PMID:18096659; 6 more
- nr3c2: (Adult, RT-PCR) PMID:32246073; (Adult, RT-PCR) PMID:21887296; 2 more
- nr5a1b: (Adult, RT-PCR) PMID:15725073
- nr5a5: (Adult, RT-PCR) PMID:15725073
- nras: (Adult, RT-PCR) PMID:18682746
- nrf1: (Hatching:Long-pec, RNA in situ) PMID:9778497
- nrg1: (Adult, RT-PCR) PMID:18599505; (Hatching:Long-pec, RNA in situ) PMID:16481353; 1 more
- nrg2a: (Adult, RT-PCR) PMID:18599505
- nrg2b: (Adult, RT-PCR) PMID:18599505
- nrp2a: (Hatching:Long-pec, RNA in situ) PMID:22761789
- nrp2b: (Hatching:Long-pec, RNA in situ) PMID:31167777; (Pharyngula:Prim-5, RNA in situ)
- nrxn2a: (Segmentation:20-25 somites, RNA in situ) PMID:24218366
- nsd2: (Adult, RT-PCR) PMID:20946879
- nsfa: (Larval:Protruding-mouth, RNA in situ) PMID:16581508; (Hatching:Long-pec, RNA in situ) PMID:16581508; 2 more
- nsfb: (Adult, RT-PCR) PMID:22073277
- nt5c3a: (Hatching:Long-pec, RNA in situ) PMID:19158429
- nt5e: (Adult, RT-PCR) PMID:30366104; (Adult, RT-PCR) PMID:25421208; 2 more
- ntf3: (Larval:Protruding-mouth, RNA in situ) PMID:29322524
- ntn1a: (Hatching:Pec-fin, RNA in situ) PMID:30695021; (Pharyngula:Prim-5, RNA in situ) PMID:15973704
- ntn1b: (Pharyngula:Prim-5, RNA in situ) PMID:9152007; (Pharyngula:Prim-5, RNA in situ) PMID:15973704; 1 more
- ntn4: (Segmentation:14-19 somites, RNA in situ) PMID:22179604; (Hatching:Long-pec, immunohistochemistry) PMID:22179604
- ntrk1: (Adult, RT-PCR) PMID:23792970
- ntrk2a (neurotrophic tyrosine kinase, receptor, type 2a): (Larval:Day 6, RNA in situ) PMID:7781913
- ntrk2b: (Larval:Day 4, RNA in situ) PMID:29322524; (Larval:Protruding-mouth, RNA in situ) PMID:30765816; 10 more
- ntrk3a: (Hatching:Long-pec, RNA in situ) PMID:29322524; (Larval:Day 6, RNA in situ) PMID:7781913; 2 more
- ntrk3b: (Larval:Day 6, RNA in situ) PMID:7781913; (Hatching:Long-pec, RNA in situ) PMID:29322524; 2 more
- nts: (Adult, immunohistochemistry) PMID:31030196
- nucb2a: (Adult, RT-PCR) PMID:25260251
- nucb2b: (Adult, RT-PCR) PMID:25260251
- nucks1a: (Larval:Protruding-mouth, RNA in situ); (Pharyngula:Prim-25, RNA in situ); 1 more
- numb: (Pharyngula:Prim-5, RNA in situ) PMID:29843777
- numbl: (Adult, RT-PCR) PMID:16701985; (Segmentation:20-25 somites, RNA in situ) PMID:16701985; 2 more
- nup133: (Adult, RT-PCR) PMID:30427554
- nup214 (nucleoporin 214): (Pharyngula:Prim-5, RNA in situ) PMID:31186352; (Adult, RT-PCR) PMID:31186352
- nup88 (nucleoporin 88): (Larval:Protruding-mouth, RNA in situ) PMID:30543681; (Pharyngula:Prim-5, RNA in situ) PMID:30543681; 6 more
- nupr1b: (Adult, RT-PCR) PMID:20036747
- nus1: (Pharyngula:Prim-5, RNA in situ) PMID:20813898
- nwk: (Adult, RT-PCR) PMID:39353358
- oatx: (Adult, RT-PCR) PMID:27519738
- oaz2b (ornithine decarboxylase antizyme 2b): (Hatching:Pec-fin, RNA in situ) PMID:17049757
- ocrl: (Adult, western) PMID:22210625; (Segmentation:10-13 somites, RNA in situ) PMID:22680056; 4 more
- ofcc1 (orofacial cleft 1 candidate 1): (Pharyngula:Prim-5, RNA in situ) PMID:25963169
- ogg1: (Hatching:Pec-fin, RNA in situ) PMID:23892003; (Pharyngula:Prim-5, RNA in situ) PMID:23892003; 1 more
- ogt.1: (Pharyngula:Prim-25, RNA in situ) PMID:19383152; (Larval:Protruding-mouth, RNA in situ) PMID:19383152; 1 more
- olfm1b: (Larval:Protruding-mouth, RNA in situ) PMID:18667622
- olfm2a: (Hatching:Pec-fin, RNA in situ) PMID:18037275
- olig1: (Larval:Day 5, RNA in situ) PMID:19253391; (Larval:Protruding-mouth, RNA in situ) PMID:19253391; 9 more
- olig2: (Larval:Day 5, RNA in situ) PMID:19253391; (Segmentation:20-25 somites, RNA in situ) PMID:19253391; 20 more
- olig3: (Pharyngula:Prim-5, RNA in situ) PMID:19425111
- olig4: (Segmentation:10-13 somites, RNA in situ) PMID:19425111; (Pharyngula:Prim-25, RNA in situ) PMID:19425111; 3 more
- onecut1: (Larval:Protruding-mouth, RNA in situ) PMID:28813666
- onecut2: (Larval:Protruding-mouth, RNA in situ) PMID:28813666
- onecutl: (Larval:Protruding-mouth, RNA in situ) PMID:28813666
- opa1: (Adult, RT-PCR) PMID:33670667
- opa3: (Larval:Day 5, RNA in situ) PMID:20627962; (Larval:Protruding-mouth, RNA in situ) PMID:20627962
- opcml: (Larval:Day 5, RNA in situ)
- opn1lw2: (Adult, expression assay) PMID:26450929
- opn1mw1: (Adult, expression assay) PMID:26450929
- opn1mw2: (Adult, expression assay) PMID:26450929
- opn1mw3: (Adult, expression assay) PMID:26450929
- opn1mw4: (Adult, expression assay) PMID:26450929
- opn1sw1: (Adult, expression assay) PMID:26450929
- opn1sw2: (Adult, expression assay) PMID:26450929
- opn3: (Adult, expression assay) PMID:26450929; (Larval:Days 7-13, RT-PCR) PMID:20886157; 5 more
- opn4.1: (Adult, expression assay) PMID:26450929
- opn4a: (Larval:Day 6, RT-PCR) PMID:20886157; (Larval:Day 5, RT-PCR) PMID:20886157; 5 more
- opn4b: (Larval:Days 7-13, RT-PCR) PMID:20886157; (Larval:Day 6, RT-PCR) PMID:20886157; 4 more
- opn4xa: (Adult, expression assay) PMID:26450929
- opn4xb: (Adult, expression assay) PMID:26450929
- opn5: (Adult, expression assay) PMID:26450929
- opn6a: (Adult, expression assay) PMID:26450929
- opn6b: (Adult, expression assay) PMID:26450929
- opn7a: (Adult, expression assay) PMID:26450929
- opn7b: (Adult, expression assay) PMID:26450929
- opn7c: (Adult, expression assay) PMID:26450929
- opn7d: (Adult, expression assay) PMID:26450929
- opn8a: (Adult, expression assay) PMID:26450929
- opn8b: (Adult, expression assay) PMID:26450929
- opn8c: (Adult, expression assay) PMID:26450929
- opn9: (Adult, expression assay) PMID:26450929
- oprd1a: (Hatching:Long-pec, immunohistochemistry) PMID:29301275; (Pharyngula:High-pec, RNA in situ); 1 more
- oprd1b: (Hatching:Long-pec, immunohistochemistry) PMID:29301275
- oprl1: (Adult, RT-PCR) PMID:21247980
- oprm1: (Hatching:Long-pec, RNA in situ) PMID:23348513; (Hatching:Long-pec, immunohistochemistry) PMID:29301275; 1 more
- optn: (Adult, RT-PCR) PMID:36037528; (Pharyngula:Prim-5, RNA in situ) PMID:26740941
- or30bu1: (Adult, RT-PCR) PMID:36944644
- or30bu2: (Adult, RT-PCR) PMID:36944644
- or30bv1: (Adult, RT-PCR) PMID:36944644
- or30by3 (odorant receptor, family 30, subfamily BY, member 3): (Adult, RT-PCR) PMID:36944644
- or55e1: (Adult, RT-PCR) PMID:36944644; (Larval:Days 7-13, RNA in situ) PMID:36944644
- or80a13: (Adult, RT-PCR) PMID:36944644
- or93a2: (Adult, RT-PCR) PMID:36944644
- orai1a: (Adult, RT-PCR) PMID:30889933
- orai1b: (Larval:Protruding-mouth, RNA in situ) PMID:22302996; (Hatching:Long-pec, RNA in situ) PMID:27106595; 2 more
- orai2: (Adult, RT-PCR) PMID:30889933
- org: (Pharyngula:Prim-5, RNA in situ) PMID:18817964
- osr1: (Hatching:Pec-fin, RNA in situ) PMID:17011543
- otc: (Pharyngula:Prim-15, RNA in situ) PMID:23576614
- otofa: (Larval:Day 5, RNA in situ) PMID:25582200
- otpb: (Adult, RT-PCR) PMID:17074092
- otud6b: (Adult, RT-PCR) PMID:34183367
- otx2b: (Pharyngula:Prim-15, RNA in situ) PMID:25999792; (Larval:Protruding-mouth, RNA in situ) PMID:25999792; 5 more

Identifier: ZFA:0000008
Parent terms: is a anatomical entity; is a cavitated compound organ; part of central nervous system
Child terms with annotated genes: hindbrain (2425); midbrain hindbrain boundary (528); brain vasculature (39); forebrain (3141); midbrain (2522); choroidal fissure (38); forebrain midbrain boundary (24); choroid plexus (13); cephalic flexure (1); supraoptic tract (4); brain nucleus (462); granule cell (41)
